glutaryl-CoA dehydrogenase activity
Xenopus tropicalis, Gene Ontology annotations

Catalysis of the reaction: glutaryl-CoA + 2 H+ + oxidized [electron-transfer flavoprotein] = (2E)-butenoyl-CoA + CO2 + reduced [electron-transfer flavoprotein].

Identifier: GO:0004361
Parent terms: is a acyl-CoA dehydrogenase activity
Aspect: molecular function
Evidence codes: IBA biological aspect of ancestor; IEA electronic annotation

Genes annotated directly (1):
- gcdh (glutaryl-CoA dehydrogenase): enables, IEA; IBA
